# Charcot-Marie-Tooth disease X-linked dominant 6

Organism: Homo sapiens
Source: Rat Genome Database disease ontology annotations
Evidence codes: IAGP association of genotype and phenotype

A Charcot-Marie-Tooth disease X-linked that has material basis in mutation in the PDK3 gene on chromosome Xp22.

Genes annotated directly (1):
- PDK3 (pyruvate dehydrogenase kinase 3): IAGP from ClinVar; IAGP from OMIM; IAGP from ClinVar PMID:16199547; 4 more

Identifier: DOID:0110207
Synonyms: CHARCOT-MARIE-TOOTH NEUROPATHY, X-LINKED DOMINANT, 6; CMT6X; CMTX6; X-linked Charcot-Marie-Tooth disease type 6
Parent terms: is a Charcot-Marie-Tooth disease type X; is a X-linked dominant disease
